Structure: posterior pronephric duct
Species: Danio rerio
Database: Alliance of Genome Resources curated wild-type expression
Description: Most posterior portion of the pronephric duct (or tubule as described by Wingert et al, 2007) which ends at the cloacal chamber at the pronephric duct opening.
Identifier: ZFA:0001623
Synonyms: posterior pronephric ducts
Parent terms: is a anatomical entity; is a duct; part of pronephric duct
Aspect: zebrafish anatomy

Genes expressed here (18):
- slc4a2a (solute carrier family 4 member 2a): (Hatching:Long-pec, RNA in situ) PMID:17953490; (Pharyngula:Prim-5, RNA in situ) PMID:17953490
- sod2 (superoxide dismutase 2, mitochondrial): (Hatching:Long-pec, RNA in situ) PMID:25385799
- mecom (MDS1 and EVI1 complex locus): (Pharyngula:Prim-5, RNA in situ) PMID:17953490; (Hatching:Long-pec, RNA in situ) PMID:17953490; 3 more
- tbx2b (T-box transcription factor 2b): (Hatching:Long-pec, RNA in situ) PMID:21596840
- idh2 (isocitrate dehydrogenase (NADP(+)) 2): (Pharyngula:Prim-5, RNA in situ) PMID:25778530; (Pharyngula:Prim-25, RNA in situ) PMID:25778530
- hoxa13b (homeobox A13b): (Pharyngula:Prim-5, RNA in situ) PMID:38241378; (Larval:Protruding-mouth, RNA in situ) PMID:38241378; 2 more
- ret (ret proto-oncogene receptor tyrosine kinase): (Pharyngula:Prim-5, RNA in situ) PMID:23913342; (Pharyngula:Prim-5, RNA in situ) PMID:17953490; 1 more
- evx1 (even-skipped homeobox 1): (Segmentation:14-19 somites, RNA in situ) PMID:11091087
- tfap2a (transcription factor AP-2 alpha): (Segmentation:20-25 somites, RNA in situ) PMID:31160420; (Segmentation:26+ somites, RNA in situ) PMID:31160420
- trpm4a (transient receptor potential cation channel, subfamily M, member 4a): (Larval:Day 5, RNA in situ) PMID:23908157
- pax2a (paired box 2a): (Pharyngula:Prim-5, RNA in situ) PMID:20146251; (Pharyngula:Prim-5, RNA in situ) PMID:17953490; 1 more
- clcnk (chloride voltage-gated channel K): (Segmentation:26+ somites, RNA in situ) PMID:21761484
- hoxc13b (homeobox C13b): (Larval:Protruding-mouth, RNA in situ) PMID:38241378; (Hatching:Long-pec, RNA in situ) PMID:38241378
- idh1 (isocitrate dehydrogenase (NADP(+)) 1): (Pharyngula:Prim-25, RNA in situ) PMID:25778530; (Pharyngula:Prim-5, RNA in situ) PMID:25778530
- slc12a3 (solute carrier family 12 member 3): (Pharyngula:High-pec, RNA in situ) PMID:19855023; (Pharyngula:Prim-5, RNA in situ) PMID:19855023; 5 more
- cdh17 (cadherin 17, LI cadherin (liver-intestine)): (Pharyngula:Prim-5, RNA in situ) PMID:17953490; (Hatching:Long-pec, RNA in situ) PMID:17953490
- bmpr2b (bone morphogenetic protein receptor type 2b): (Pharyngula:Prim-25, RNA in situ) PMID:18222420; (Pharyngula:Prim-5, RNA in situ) PMID:18222420
- gata3 (GATA binding protein 3): (Segmentation:26+ somites, RNA in situ) PMID:21761484; (Hatching:Long-pec, RNA in situ) PMID:17953490; 2 more
